Organism: Xenopus tropicalis
Source: Gene Ontology annotations
Aspect: biological process
Evidence codes: IBA biological aspect of ancestor

Genes annotated directly (1):
- rnaseh2a (ribonuclease H2 subunit A): involved in, IBA

GO term: ribonucleotide excision repair
The pathway by which a ribonucleotide is removed from DNA and replaced by a deoxyribonucleotide. The ribonucleotide is incised by RNase H2, and further excised by an endonuclease. The resulting 1 nt gap is then repaired by DNA polymerase and DNA ligase.
Identifier: GO:1990516
Parent terms: is a mismatch repair involved in maintenance of fidelity involved in DNA-dependent DNA replication
